GO term: tRNA-specific adenosine-34 deaminase activity
Species: Dictyostelium discoideum
Database: Gene Ontology annotations
Description: Catalysis of the reaction: adenosine34 in tRNA + H2O + H+ = inosine34 in tRNA + NH4+.
Identifier: GO:0052717
Synonyms: tRNA(Ala)-A34 deaminase activity
Parent terms: is a tRNA-specific adenosine deaminase activity
Aspect: molecular function
Evidence codes: IBA biological aspect of ancestor

Genes annotated directly: enables, IBA (7):
DDB_G0271914 DDB_G0272030 DDB_G0272442 DDB_G0282171 DDB_G0286161 DDB_G0288019 DDB_G0288099
